Organism: Caenorhabditis elegans
Source: Gene Ontology annotations
Aspect: cellular component
Evidence codes: IBA biological aspect of ancestor

Genes annotated directly (1):
- dpm-3 (putative dolichol-phosphate mannosyltransferase subunit 3): part of, IBA

GO term: dolichol-phosphate-mannose synthase complex
A protein complex that possesses dolichyl-phosphate beta-D-mannosyltransferase activity; contains a catalytic subunit, a regulatory subunit, and a third subunit that stabilizes the complex. In human and several other metazoa, the subunits are named DPM1, DPM2 and DPM3, respectively.
Identifier: GO:0033185
Synonyms: dolichyl-phosphate beta-D-mannosyltransferase complex; DPM synthase complex
Parent terms: is a mannosyltransferase complex
